Gene list: ARNT
Species: Homo sapiens
Database: Harmonizome dataset NURSA Protein-Protein Interactions
Description: aryl hydrocarbon receptor nuclear translocator. This gene encodes a protein containing a basic helix-loop-helix domain and two characteristic PAS domains along with a PAC domain. The encoded protein binds to ligand-bound aryl hydrocarbon receptor and aids in the movement of this complex to the nucleus, where it promotes the expression of genes involved in xenobiotic metabolism. This protein is also a co-factor for transcriptional regulation by hypoxia-inducible factor 1. Chromosomal translocation of this locus with the ETV6 (ets variant 6) gene on chromosome 12 have been described in leukemias. Alternative splicing results in multiple transcript variants. [provided by RefSeq, Oct 2013] (NCBI Entrez Gene Database, 405)
Link: http://www.ncbi.nlm.nih.gov/gene/405
Set type: interacting protein
Association: protein-protein associations by co-occurrence of proteins in complexes recovered using IP-MS
Measurement: protein complex by immuno-precipitation followed by mass spectrometry

Genes (6):
- EDC4 (enhancer of mRNA decapping 4)
- NAP1L1 (nucleosome assembly protein 1 like 1)
- DNAH2 (dynein axonemal heavy chain 2)
- SPACA7 (sperm acrosome associated 7)
- NUDCD3 (NudC domain containing 3)
- DLD (dihydrolipoamide dehydrogenase)
